Organism: Homo sapiens
Source: Enrichr library CellMarker 2024
Set type: marker genes of a cell type
Resource: http://bio-bigdata.hrbmu.edu.cn/CellMarker/

Genes (283):
AGBL5 AGR3 AHSA1 AK1 AKAP14 ALDH3A1 ALDH3B1 ALDH9A1 AMZ2 ANG ANKRD37 ANKRD65 ANKRD66 AP3M2 APOBEC4 APOO ARHGAP39 ARL3 ATF3 ATP5IF1 AZIN1 B3GNT7 B9D1 B9D2 BASP1
BBOF1 BBS9 BRD3OS BSCL2 BTBD3 CABCOCO1 CALM1 CALML4 CAPS CAPSL CARS1 CAST CBY1 CCDC170 CCDC181 CCDC33 CCDC60 CCDC74B CCDC78 CCDC81 CCL15 CCN2 CD59 CETN2 CFAP126
CFAP141 CFAP161 CFAP251 CFAP276 CFAP298 CFAP36 CFAP52 CFAP53 CFAP61 CFAP73 CFAP77 CFAP90 CFAP95 CHKB CIB1 CIBAR2 CRAMP1 CRIP1 CRNN CST6 CTBS CTF1 CTSS CTXN1 CWH43
CXCR4 CYB561A3 CYGB CYP4B1 CYSTM1 DALRD3 DAW1 DMKN DNAAF11 DNAAF19 DNAAF3 DNAAF5 DNAAF6 DNAAF8 DNAI4 DNAI7 DNAJB2 DNAL4 DNPH1 DPCD DRC2 DRC9 DYNC2LI1 DYNLL1 DYNLRB2
DYNLT1 DYNLT2B DYNLT4 EBNA1BP2 ECRG4 EEF2K EFCAB10 EFHC2 ENDOG ENKUR ENPP5 EPCAM ERF ERICH2 ERICH5 EZR FAM174A FAM216B FAM229B FAM81B FBXO15 FBXW9 FOCAD FOXJ1 FUZ
FXYD3 GALC GET1 GON7 GPR162 GPX4 GRAMD2A H1-2 H2AC18 H2AJ H2BC5 HACD4 HBB HIPK1 HMGN3 HOATZ HS3ST6 HSP90AA1 HSPBP1 IFI27 IFT22 IFT43 IFT46 IFT52 IFT57
IGFBP7 IK INO80B IQCE IQCH IQCK ISCA2 ISG20 JOSD2 KCNE1 KCNRG KIF19 KIF9 KLHDC9 KLHL13 LGALS13 LRRC10B LRRC23 LRRC34 LRRC45 LRRC46 LRRC73 LRWD1 LXN LYPLA2
MAPK8IP1 MAPRE3 METTL27 MGMT MIA MLF1 MORN2 MORN5 MSRB1 MTSS2 MYCBP NAT14 NHLRC4 NME5 NME7 NQO1 NSMCE1 ODAD2 ODAD4 ORMDL2 PACRG PAIP2 PIH1D2 PITPNM1 PLAAT2
PLAAT3 PLAUR PLEKHB1 PNMA1 POLR2I PPIL6 PPP1R14C PPP1R7 PRDX1 PRDX5 PRKAR1A PRPS1 PSCA PSENEN PSMB10 RBKS RHPN2 RIIAD1 RITA1 ROPN1L RPA3 RRAD RRAGA RSPH1 RSPH14
RSPH4A RTP4 RUVBL1 RUVBL2 SAA1 SAA2-SAA4 SAA4 SAXO2 SCGB2A1 SDHC SLAIN2 SMIM22 SMYD2 SNTN SOD1 SPA17 SPACA9 SPAG16 SPAG6 SPC25 SRI SSB STMND1 STOML3 STX2
STYXL1 TCTN1 TEKT1 TM9SF1 TMEM107 TMEM190 TMEM231 TMEM254 TOMM34 TPPP TPPP3 TRIM32 TSPAN1 TSPAN19 TSTD1 TUBA1A TUBA4B TUBB4B UCP2 UFC1 UGDH ULK4 UNC119B VIM VRK3
VWA3B VWA5A WDR38 WDR54 ZDHHC1 ZMYND12 ZNF785 ZNHIT2

Set: Ciliated Cell Lung Human
